# adenine biosynthetic process

Organism: Schizosaccharomyces pombe
Source: Gene Ontology annotations
Aspect: biological process
Evidence codes: IBA biological aspect of ancestor; IMP mutant phenotype; ISO sequence orthology

The chemical reactions and pathways resulting in the formation of adenine, 6-aminopurine, one of the five main bases found in nucleic acids and a component of numerous important derivatives of its corresponding ribonucleoside, adenosine.

Genes annotated directly (3):
- ade1 (phosphoribosylamine-glycine ligase/phosphoribosylformylglycinamidine cyclo-ligase): involved in, IBA
- ade5 (phosphoribosylglycinamide formyltransferase): involved in, ISO
- ade7 (phosphoribosylaminoimidazolesuccinocarboxamide synthase): involved in, IMP PMID:15704224

Further genes annotated to more specific terms (1):
apt1

Identifier: GO:0046084
Synonyms: adenine anabolism; adenine biosynthesis; adenine formation; adenine synthesis
Parent terms: is a purine nucleobase biosynthetic process; is a adenine metabolic process
Child terms with annotated genes: adenine salvage (1)
